# telomerase activity

Organism: Homo sapiens
Source: Gene Ontology annotations
Aspect: molecular function
Evidence codes: IBA biological aspect of ancestor; IDA direct assay; IEA electronic annotation; IMP mutant phenotype; NAS non-traceable author statement; TAS traceable author statement

Catalysis of the reaction: a 2'-deoxyribonucleoside 5'-triphosphate + DNA(n) = diphosphate + DNA(n+1) using an internal RNA template that encodes the telomeric repeat sequence.

Genes annotated directly (7):
- DKC1 (dyskerin pseudouridine synthase 1): contributes to, IDA (part of telomere maintenance via telomerase) PMID:23685356 | enables, IDA PMID:12135483
- Homo sapiens (human) Vertebrate telomerase RNA (ENSG00000277925.1): enables, IEA
- PTGES3 (prostaglandin E synthase 3): enables, IDA PMID:12135483
- TEP1 (telomerase associated protein 1): contributes to, IDA PMID:12135483; IBA; IEA
- TERF1 (telomeric repeat binding factor 1): contributes to, IDA (part of telomere maintenance via telomerase) PMID:23685356; IBA
- TERF2 (telomeric repeat binding factor 2): contributes to, IDA (part of telomere maintenance via telomerase) PMID:23685356; IBA
- TERT (telomerase reverse transcriptase): enables, TAS PMID:11927518; IDA PMID:12135483; TAS PMID:14991929; IDA PMID:16043710; 11 more

Complexes and other annotated entities (7):
- non-protein coding lnc-ACTRT3-2:1: enables, IEA
- non-protein coding lnc-ACTRT3-2:3: enables, IEA
- non-protein coding lnc-ACTRT3-2:5: enables, IEA
- Telomerase catalytic core complex: enables, IMP PMID:11313459; IDA PMID:17940095; IDA PMID:18082603; IDA PMID:19701182; 1 more
- Telomerase holoenzyme complex: enables, NAS PMID:20351177
- telomerase RNA component: enables, IEA
- TERT-RMRP complex: enables, IDA PMID:19701182

Identifier: GO:0003720
Synonyms: telomerase RNA reverse transcriptase activity; telomerase, catalyst
Parent terms: is a RNA-directed DNA polymerase activity
